Disease: Cowden syndrome
Species: Mus musculus
Database: Rat Genome Database disease ontology annotations
Description: A hamartoma syndrome characterized by multiple noncancerous, tumor-like growths (hamartomas) and an increased risk of certain forms of cancer, especially breast, thyroid and endometrium.
Identifier: DOID:6457
Synonyms: CD; cerebellum dysplastic gangliocytoma; cerebellum dysplastic gangliocytomas; Cowden's disease; Cowden's syndrome; Cowden disease
Parent terms: is a hamartoma syndrome
Child terms with annotated genes: Cowden syndrome 1 (5); Cowden syndrome 4 (2); Cowden syndrome 5 (1); Cowden syndrome 6 (1); Cowden syndrome 7 (1); Cowden-Like Syndrome (1)
Evidence codes: IAGP association of genotype and phenotype; ISO sequence orthology

Genes annotated directly (4):
- Pten (phosphatase and tensin homolog): IAGP from MouseDO; ISO from ClinVar PMID:10051160; ISO from ClinVar PMID:10468583
- Sdhb (succinate dehydrogenase complex, subunit B, iron sulfur (Ip)): ISO from ClinVar PMID:17376234
- Pik3ca (phosphatidylinositol-4,5-bisphosphate 3-kinase catalytic subunit alpha): ISO from ClinVar PMID:15016963
- Sdhd (succinate dehydrogenase complex, subunit D, integral membrane protein): ISO from ClinVar PMID:25741868

Further genes annotated to more specific terms (5):
Egfr Sec23b Fgfr2 Akt1 Gm36566
